col27a1
Homo sapiens, Harmonizome dataset GeneRIF Biological Term Annotations

collagen, type XXVII, alpha 1. This gene encodes a member of the fibrillar collagen family, and plays a role during the calcification of cartilage and the transition of cartilage to bone. The encoded protein product is a preproprotein. It includes an N-terminal signal peptide, which is followed by an N-terminal propetide, mature peptide and a C-terminal propeptide. The N-terminal propeptide contains thrombospondin N-terminal-like and laminin G-like domains. The mature peptide is a major triple-helical region. The C-terminal propeptide, also known as COLFI domain, plays crucial roles in tissue growth and repair. Mutations in this gene cause Steel syndrome. Alternatively spliced transcript variants have been found, but the full-length nature of some variants has not been determined. [provided by RefSeq, Sep 2014] (NCBI Entrez Gene Database, 85301)

Set type: biological term
Association: gene-biological term associations from literature-supported statements describing functions of genes
Measurement: association by literature curation

Genes (3):
COL27A1, SOX9, TNC
